Relations of Homo sapiens LAMB3 in MSigDB transcription factor motif sets, through Pathway Commons

LAMB3 has its expression controlled by BACH1; FOXC1; JUN; LEF1; NF1; SMAD1; TEAD1; ZEB1.